Organism: Homo sapiens
Source: Enrichr library Rummagene transcription factors
Set type: gene sets mined from supplementary tables of open-access papers
Resource: https://rummagene.com/

Genes (58):
- ACSM3 (acyl-CoA synthetase medium chain family member 3)
- ANXA10 (annexin A10)
- ART4 (ADP-ribosyltransferase 4 (inactive) (Dombrock blood group))
- ATP6V1G2 (ATPase H+ transporting V1 subunit G2)
- BACH2 (BACH transcriptional regulator 2)
- BRAF (B-Raf proto-oncogene, serine/threonine kinase)
- C8B (complement C8 beta chain)
- CALML4 (calmodulin like 4)
- CDON (cell adhesion associated, oncogene regulated)
- CHSY1 (chondroitin sulfate synthase 1)
- COL8A1 (collagen type VIII alpha 1 chain)
- COMMD3 (COMM domain containing 3)
- CYP2A13 (cytochrome P450 family 2 subfamily A member 13)
- CYP2A6 (cytochrome P450 family 2 subfamily A member 6)
- CYP2A7 (cytochrome P450 family 2 subfamily A member 7)
- CYRIA (CYFIP related Rac1 interactor A)
- EMC6 (ER membrane protein complex subunit 6)
- ERICH3 (glutamate rich 3)
- FRMD6 (FERM domain containing 6)
- GALK1 (galactokinase 1)
- GJE1 (gap junction protein epsilon 1)
- GNA12 (G protein subunit alpha 12)
- GPRIN3 (GPRIN family member 3)
- HMGCL (3-hydroxy-3-methylglutaryl-CoA lyase)
- IAH1 (isoamyl acetate hydrolyzing esterase 1 (putative))
- LRRC1 (leucine rich repeat containing 1)
- LUC7L3 (LUC7 like 3 pre-mRNA splicing factor)
- MAGEE1 (MAGE family member E1)
- MAP3K1 (mitogen-activated protein kinase kinase kinase 1)
- MEX3A (mex-3 RNA binding family member A)
- NAIF1 (nuclear apoptosis inducing factor 1)
- NDUFAF3 (NADH:ubiquinone oxidoreductase complex assembly factor 3)
- NKX2-3 (NK2 homeobox 3)
- NUTM2A (NUT family member 2A)
- NUTM2B (NUT family member 2B)
- NUTM2D (NUT family member 2D)
- NUTM2E (NUT family member 2E)
- NUTM2F (NUT family member 2F)
- NUTM2G (NUT family member 2G)
- PAFAH2 (platelet activating factor acetylhydrolase 2)
- PIK3C3 (phosphatidylinositol 3-kinase catalytic subunit type 3)
- PLK3 (polo like kinase 3)
- POLR2E (RNA polymerase II, I and III subunit E)
- PPP4R2 (protein phosphatase 4 regulatory subunit 2)
- PRKCI (protein kinase C iota)
- RGL3 (ral guanine nucleotide dissociation stimulator like 3)
- SEC24C (SEC24 homolog C, COPII component)
- SERPINC1 (serpin family C member 1)
- SH2B3 (SH2B adaptor protein 3)
- STX17 (syntaxin 17)
- TBCD (tubulin folding cofactor D)
- THUMPD1 (THUMP domain 1 NAT10 acetyltransferase adaptor)
- TRIM25 (tripartite motif containing 25)
- TRPM1 (transient receptor potential cation channel subfamily M member 1)
- WFDC3 (WAP four-disulfide core domain 3)
- ZNF160 (zinc finger protein 160)
- ZNF347 (zinc finger protein 347)
- ZNF665 (zinc finger protein 665)

Gene set: PMC10245467-mmc3.pdf-271-ZNF385C ZNF385C
Study: PMC10245467
